fibroblast growth factor receptor signaling pathway involved in hemopoiesis (GO:0035603)
Mus musculus, miEAA, GO Annotations indirect mature

microRNAs (3):
mmu-miR-338-3p, mmu-miR-494-3p, mmu-miR-758-3p
